Gene set: Crus 1, molecular layer
Species: Mus musculus (genes given as human orthologs)
Database: Harmonizome dataset Allen Brain Atlas Adult Mouse Brain Tissue Gene Expression Profiles
Set type: tissue
Association: gene-tissue associations by differential expression of gene across tissues
Measurement: gene expression by in situ hybridization

High expression (1645):
FSHR PTPN21 TCOF1 IQGAP3 CXCR1 TMEM174 PLA2G2E ELAVL3 LAMTOR1 ZNF12 TMEM177 NFATC4 NHERF1 PRKX TFF1 RAB21 CRTAM FKBP5 ADAMTS12 MYOG RBM20 LRRC32 PMM2 LNX2 NFIA
KLHL30 RUNDC3B PHF10 KLF3 JMJD1C PRR29 FCGR1A CDH18 RPGRIP1 PIM1 FABP2 AHR ETV4 PWWP2A HEPACAM CYBB FAM167A GDNF ANXA6 SUZ12 DRC5 MYBPC3 HELZ TMEM91 PHF8
TMEM266 ITFG2 CDH15 AVEN TRIM29 CIRSR FERRY3 SLC9A5 MAPK8IP1 MID1IP1 ATN1 ATP6V0D2 RASAL3 ASRGL1 TREH ZNF846 RBFA CPSF7 AMER3 THOC7 RPS6KA1 CABLES1 SRGAP2 MYL1 UBL7
CABP5 PSORS1C2 TBCCD1 ZBTB46 VMAC NBR1 PPP6R2 CALHM6 DUSP9 TATDN2 PLXDC1 A4GNT ZNF282 MYADML2 WNT3 LALBA LIMD2 ABL1 AIG1 UNK PSEN2 MICALL1 RGMA EFHB WDR82
GIT2 TPST2 TIPE2 ARHGAP33 MESP2 SPHK2 CCND1 MYOD1 PHACTR3 RGL3 ALG3 MROH9 DNAJC12 TFAP2B COA5 DCTN1 MTUS1 AKT2 OR51E1 ACSBG1 ZP1 RETREG3 SKI SIK2 LURAP1
RPRD2 PDX1 GATAD2A FOXP3 WSCD2 CELSR1 SPC24 ELOVL4 MLLT6 ZNF687 PLCH2 FGF7 STMN2 POLR3GL THAP11 INPP5B PLA2G2F VPS37D SLC16A11 HK3 FOXN4 VPS36 ZNF710 XAB2 SLC20A2
IFFO1 MNAT1 SH2D1B MMP25 GFY PCED1A SMARCD1 TIGD5 PLEKHO2 SNAI1 MAX ERC1 PPP1R10 KY FBXL20 SYT12 KATNB1 ARHGAP26 TRAPPC6A CNPPD1 RRP1B ASPH NFIC STK17B PROKR1
DNAL4 FRS2 ISY1-RAB43 MIA3 ARAP3 PIN1 SNAI2 SPTB PSPC1 INSIG2 PELP1 ANKRD52 TMC8 ZIC2 CBLB IL2RB RAPGEF4 ZNF322 PCCB CHD8 GIPC2 ANKRD42 SEC14L2 GPR137C ARL11
TYRP1 LDB1 STRC GPR33 CCDC68 FDXR PTPRB ATF5 MPIG6B ZNF717 SPATA31G1 PRX INSM2 TNC PYCR1 CLEC16A PATL1 SLC35C1 SEPTIN2 SHPRH WWC2 MEGF10 C19orf67 GAPT MED12
KIF13A PCGF2 NUMB SMOX IL25 RCOR2 KCTD2 XKR7 ACTL9 INSM1 EEF1AKMT1 PES1 ZWILCH GPRC5C MYADM XYLB GOPC POU4F2 PRRG1 ZNF583 CRTC2 HERPUD2 SYBU ACKR1 YPEL2
NPAS3 TTC28 FXN ZNF219 VPS13B PIEZO1 ODF2 INPP4A MFAP5 MARCHF4 ANTXRL NOBOX ZNF608 FUNDC2 CIB4 SMG1 LGI4 SLC30A2 PPM1B GAREM2 ARFGAP1 FMOD CDK5R2 PIGS FOXH1
PEX10 RCVRN PRDM16 INPP5E SEBOX FOXA2 CD300A SIKE1 PLA2G5 NUDT11 TCF20 PPP1R15B SOWAHB PEPD KRT84 SMIM24 PARP6 FNDC10 ECE1 GID8 WIPI1 CBLN3 ANKRD53 WIZ CREB3L4
TEP1 ATXN7L1 DVL2 SDF2L1 CDC42EP4 RAB5B SRI NEUROD2 WASF2 SLC25A16 RSPH6A THEM4 PTPRR CD37 TOR3A GDPD1 DMRTC2 TAF7L MAN2A2 SAXO5 KAT6A KHNYN ADORA2B NOL10 GLI1
PNPLA3 SPATA3 CALHM2 FOSL1 RNF43 NT5M GSKIP ARFRP1 AMELY TBX10 DUSP5 ZMIZ1 CDK5RAP2 PLAG1 GABRA6 LHPP CNOT3 STAP2 HOXD12 OPN3 MST1R SLC7A8 RHBDL3 ST3GAL2 SFXN5
SMARCD2 HK2 C9orf78 GPR21 RGS3 NAV2 CARD6 CXXC5 TAS2R14 OR1N2 EMC7 HDAC8 PTPRM SLC10A3 NKAIN1 POU2F1 ZNF641 TAF1C PCP2 APPL2 RXYLT1 SLC66A2 MTCH2 SLC1A6 PIK3R3
KITLG BHLHA9 ZHX3 GPR20 EXPH5 HBEGF PSIP1 TAS1R1 PPP1R18 CDK16 FZD7 TMEM109 ZFP36L1 ALOX5AP POLR1B ALS2 IGFALS MPP7 THOC2 ISX PRAG1 CHD7 TMEM154 WNK2 POGK
TNFRSF13B RUNX1T1 JRKL RALY ZC3H10 ZNF473 TIE1 E2F7 CA4 HECTD4 SHPK PLA2G4D GPR63 MORC2 NFE2 LMNB2 PLEKHD1 PAGR1 H1-0 CDC42EP1 PAXBP1 PTCHD3 ZNF775 GNG13 SOS1
TMEM41A PDP2 GPC6 HDDC3 VAMP3 CITED2 ST8SIA2 FAM117A NUMA1 IFTAP IK RAI2 PCDHGC3 SNRK DPF3 MSR1 SLC9A3 GOLGA7B PCBP4 PTCHD4 KCNA10 CCNI CEP76 CAND2 SPATA21
RYK SRRT KCNK10 TMEM132A TJP2 RPP25L POLR3K VGLL3 OTOG PTPRZ1 FOXD3 PCDHGA8 YKT6 FAM107B NEB FGD3 GAL3ST3 TXNDC15 RIMS2 GPR132 XRCC1 LIN7A IGF2BP2 ITCH PTPN22
MYH14 SNRNP200 TMEM120A ARHGAP5 SUSD6 GRPEL2 HPCAL1 CEP72 WASF3 SYNDIG1 PPDPF NAA30 ETS1 POU5F1 HES3 LMX1A POLE4 IGLON5 PPP6R1 PAX1 CNKSR3 SCNM1 ZNF202 GSAP KCTD12
ARHGEF37 DIDO1 TMEM145 IL16 GRID2 THAP12 PCSK6 ARAP1 HOXC13 RAB43 TEX13A HSPA12B INTS12 MPEG1 PLCB3 RUBCN SSU72 PBX2 DNASE2B BRPF1 DUSP10 CWF19L2 CKAP4 PREX2 HOPX
TRIOBP SDR9C7 PCDHGA7 ZDHHC14 RHBDF1 CRTC1 DUS3L MTSS1 PKP3 STOM EBF1 AFF1 TBL1X ENDOV TNS3 RDH11 TBX4 THEMIS NDUFB7 APOL2 CCL3L3 MUC6 KDM5C TTLL5 ROMO1
PRPF38B PCDHGA1 UCMA PLPP6 MRGPRX4 LRRC52 KIT TEX261 PCDHGA5 FKRP VWA5B1 OR6K2 CACFD1 SOWAHD IMPDH1 SESTD1 GATA5 ARHGAP31 ERRFI1 DZIP3 MGA C21orf91 TUSC2 AP1AR PSD2
NCKAP5 DAP LRCH1 SH3TC2 USP49 TTLL4 KLF5 NUP107 NPPC SH3PXD2A NAT8B STX1B COMMD7 SMARCC2 ETV1 TGIF2 HIPK2 CDC42BPA HOXD3 DIPK2A STRN3 MON1B SAP130 CNR1 SLC7A10
RMND5A LGR4 GLDC LXN BANF1 DGKD PTGIR PDE5A CCDC92 HNF1A MYORG TM6SF1 C8orf76 HOXB9 GALNT13 SYVN1 LRRTM3 BCAR1 SOX14 SPATC1 HMX2 NEURL1 CYTH3 BNIP5 TBC1D7
CD200R1L TIMP4 LIN28A TRIL RMDN3 BDKRB1 CCDC137 B3GALNT2 GFM2 GTF3C4 GDF10 PLEKHG6 PHC2 ADISSP CCL13 CA5B TRPC3 HOXD1 NEUROD1 LUZP2 GOLGA1 PREX1 RICTOR RAB4A PRKG1
NTN1 SLC12A3 SHANK3 GJA5 TMEM45A ATP1B2 DOT1L CORO2B CA7 CCPG1 MCC COTL1 MNT SLC41A3 BOC SNRNP40 PRSS57 DNM3 PLA2G4E PFKFB4 ADGRF2P BTBD3 LHX1 CCDC33 NXPH3
METRN PCDHGB4 CACTIN SLC25A19 HAS3 GLIPR1L2 KCNIP4 MPZL1 STAG1 TMEM150B IRF5 VPS33A MRPL55 UBN2 SH3GL1 PROK2 TKTL2 HIF3A DENND4C NUMBL TMEM86A RAB20 TSPAN15 FAR2 ATP2A3
PAX6 FOXP4 LPAR2 RFTN2 C10orf71 B3GNT5 KCNC1 METAP2 CELF4 USP24 ZNF865 LRIG1 CDH22 PCDHAC2 NFKBIB SLC4A4 EVA1C HEYL STAC SPRY3 OPRD1 CTDSP1 ZNF646 IFNGR2 SMC3
BRD2 CHST4 RNASEH1 CHRND PLCZ1 PCDHGA2 ZRANB1 TAFA3 SELENON L3MBTL3 DGKK COL18A1 GRIK2 NYAP2 HEG1 PITPNM1 ADCK2 KCNT1 NOTCH1 PTPN9 FAM107A CHN2 GPR149 PIWIL4 AADACL4
PUM2 CUL3 GRIN2C MOCOS CHMP6 RFX4 THNSL2 SLC22A4 PTPN2 SLC25A18 SLC10A7 KCNJ9 JSRP1 TSPAN11 TTPA DGKZ KIRREL3 ANKRD40 VASN RNF19B FOXF2 SERPINB9 RNF181 SGCG ROBO3
PIP5K1C UPK1A CATSPER1 HNRNPLL ZNF445 ITGA6 LCAT WDR36 BUD13 ABRAXAS1 RTEL1 SYNE1 QRICH1 HTRA1 PIGK G6PD MMP24 OR2T1 ZDHHC6 TBKBP1 RTTN CD6 KLHL3 PI16 MPP3
TLX3 ZNF598 RELN CSE1L PPM1D APH1B CASQ2 SETD2 RAB10 PDCL DHRS7B MPV17 WNK4 SAMD14 KDM7A C15orf61 RASA3 LEMD2 NUP62 BRD10 TRIM3 ATXN7 ADAMTS4 CNTF CEP295NL
HOMER3 CAMKK2 SMC6 SCYL2 REN DAO ACTRT3 PALS2 CLN6 ARHGAP20 TET3 ZC3H18 ITPRIPL2 TMEM230 OR51B6 TMC5 EHD2 PEX13 ASIC1 NREP CADPS2 ZIC1 CLDN18 KCNIP1 NWD1
EDNRB CRKL LOC100507656 ASB2 TOM1L1 FOXK2 RASSF3 CRABP2 NPEPL1 JPH4 PAPPA2 HTR1B LRRFIP1 ZFPM2 CPM UBASH3B FNBP1 BIRC2 LSMEM1 MTG2 GPR180 VPS9D1 KANK2 ART1 MTCL1
NRG2 TMEM47 CBLN1 PAQR6 RAB5C CCNT2 SLC25A46 HHEX PALM GABPB2 RNF182 PTGIS ATP4B BTG1 CALB2 SRSF11 SLC13A4 MUTYH CERCAM DMRTB1 RPRD1B RHOJ HEY1 TREML1 RIMS1
CHRNA1 KMT2C AP1S3 APEX2 SYNE2 SIX2 MEPE PRUNE2 PRM3 TTLL3 STXBP5L ST8SIA6 HOXB8 SAPCD2 POU2AF2 TMEM229A RAB3D TMEM234 TOLLIP CEP126 GNA13 CREG1 INHA RO60 SELENBP1
ARHGEF26 MYCT1 FAM78B FADD IRF2BP1 RNH1 CXCL14 TBX3 PDHX NMNAT1 KCNA6 LGR6 CDCA5 SH3GL2 FOXN2 FURIN RHOD CDKN1B PRSS38 IWS1 LARGE2 CASR CYP4F12 KCTD17 LAPTM4B
TRIM54 KLF4 GDF6 MRPS25 SERINC2 CNTFR RGS8 CRX ICOS ROR2 KRT27 AUTS2 KIF13B PTAR1 PPARD TERT CPPED1 ARK2N PHACTR4 ABLIM1 BORCS6 GSTM5 TMEM59L SLC6A1 EXOC3L2
BRMS1 PPP1R17 ABCG1 PSCA RGS13 TOMM40L VSIG4 CNDP2 SLC35D1 TBC1D22B CFL1 KRT24 SH2D4B CHERP DEGS1 CCNK MYBPC1 UNC13D PCDHGB6 RPTOR RNF224 MRGPRF SFTPA1 C20orf173 CYTL1
SYNPO BAG4 GLIPR2 SH2B1 MOB3C MRPL9 CHML ROM1 TMEM89 BMP2K HAUS5 RAB5IF CD70 HPS4 C6orf136 FYB1 ATL2 RNF185 CERK TESC DVL3 KCNQ1 GRM4 FNIP2 TLNRD1
GOLPH3 PDE9A ACOT2 TMEM37 TXLNB C12orf42 PHF21A SPHKAP SSH2 MEGF11 TMEM42 MOCS3 ANO9 OTUD7B NLRP10 GALE DELE1 TUBGCP4 CCDC166 CCDC169 UBXN2B NAT8 KBTBD2 THRAP3 DCTN5
CA5A TMEM243 XKR8 HIPK1 DERL1 SLC25A42 ZBTB44 INTS11 ICMT EN2 OAS2 PKHD1L1 JUP SVIL PAX2 ZNF521 YIPF3 GNAO1 CTHRC1 SLC1A3 KRT35 NABP2 OAS3 INTU SLC35D4
OXNAD1 EPS8L3 GPAM HUNK ZNF280B AGFG2 POP4 GPR160 CUEDC1 BLK SLCO5A1 ZFAND5 NOTUM EEPD1 SRL DCK ADPRHL1 PHF5A AIFM3 MEX3A MRPL17 IER3 HOXC5 NEK2 ST6GALNAC4
CIMIP2B P3H1 MRTFB HNRNPM RAF1 MYO10 HBP1 RBBP4 KNDC1 UNC119B IL12B FAF2 MFAP3L CNTN6 TP53I11 SH3BP1 PGGT1B CBLL1 DAB1 INIP RPSA CCR8 CIC PXK PCDHGB2
YTHDC1 ASGR1 TSPAN31 PASK SHISA2 C1orf162 LY6G6C CRYBB1 SLC12A4 KCNK4 IFI16 TOB2 RPH3AL GPR37L1 P2RY13 EFNB1 FREY1 SNED1 SACK1A LRP8 DCAF4 CALU HHIPL1 SEPTIN3 RORA
SAMD7 NXT2 SPAG5 TFIP11 TIMM44 PC EPHA2 PCDHGB1 TST SLC22A15 BYSL SLC6A6 SEC61A1 HIF1A SCNN1B MS4A1 ELL2 WNT7A CDH26 FANCG ITGB1BP1 NR1I2 SCN2B FIZ1 BFAR
ENPP1 LAT MLXIP KHSRP EPN3 FRMD4A PLEKHO1 ZFAND4 IZUMO1R MAP3K12 SRRM4 GNAQ TNFSF12 CIZ1 TAX1BP3 INTS6 GFOD1 FSTL4 LYRM1 UEVLD MSN CPSF4L PCGF1 MAP4K1 MOB3A
ZCCHC3 DIPK1B ACBD6 TMEM71 ZFP82 EMC10 XCR1 PAX3 UTS2R VIM SVEP1 COX17 ZCCHC8 HEY2 ELOVL2 ALPK2 AGBL5 SUMO2 PHF3 C1orf21 EXOC6B GLMN GATA4 CCDC28B A2M
TCF4 TMEM225 ATP13A4 UPK2 FOXO3 FGF1 YIF1B TEX2 SPMIP3 PCDHB14 HORMAD2 LINGO3 RBMX ST18 MERTK SMC1B RBM5 CNIH4 ANK3 FSD2 TSACC KRT76 HSD11B1 H4C16 IL13
B9D2 PLEKHA4 ANAPC11 GIPR PHLDB1 TARM1 PARP1 HEATR5B CADM3 ZNF292 STRIP2 DKK4 HTR4 FUT1 PAN2 TSLIG3A TYSND1 NTM DNALI1 COL7A1 NFIX MS4A13 DRG2 CD2 GDF7
ZER1 CHD2 BAG5 MIF CNOT4 THSD7A RAPGEFL1 P2RX4 ZNF32 EPB41L1 PLA2G7 MLEC RIMS3 DGCR2 SPATA46 SPSB1 PTAFR TMEM108 TIMM17B CTBP2 GM2A AGMAT TPK1 CCDC9 PPFIA1
STK10 ACR CLDND1 DEF6 HCFC1R1 ZHX2 COL27A1 TCP11L2 SFXN4 RBMS1 MDGA2 ROBO4 JAGN1 PXDN FAM234A ZBTB22 EYA3 NCOA2 IFNK PCYOX1L DTD2 LKAAEAR1 PPP1R14B RSPH14 GALR3
GDF2 UBTF GPR142 MOB4 MAST3 PAG1 MDK SON IL21R DPY19L3 PTK6 OLR1 AMBRA1 TRIR CRIPT SEC16A CORIN LHX5 C6orf141 RTL4 TRIB1 DOCK9 RYR1 PPP2R5B SOX30
TSPAN9 INPP1 SLC25A40 GRIA4 COA4 SLCO4A1 PIK3R6 SDC3 SHISA6 DNASE1 C1QTNF12 ARAP2 SAMD4B ATF7IP SIL1 URB2 SRPK3 SRCAP SH2D6 MLPH DRP2 LHFPL1 CRHR1 ASTN2 RHOU
SCN1B REC8 NRTN C2orf68 HCN4 RAD17 PIGA RAMP2 TMEM151B KLHL31 LPO CYP2C8 UGGT2 ACBD7 DYM CDK1 KLK5 GTF2H2 PADI3 LRRC2 FMO4 LYAR POU2F3 GLDN OSBPL2
ZNF346 SYTL3 TCAP GPD1 EML1 PER2 PLXNB2 CNNM4 ARHGEF19 VARS2 COL5A1 TRAF3IP3 BKGD RPS6KB2 CDYL SPATA32 GPR15 PCDHGA9 ROCK1 FUT4 RLIG1 ITGA3 FEZF2 LDLRAD3 LIMD1
TMEM100 DNAJC3 ZIC4 POLA2 NIPAL4 CDIN1 USPL1 PLPBP PPP2R2C DPP6 CD248 TXNDC8 MEF2D PLCB4 TMEM52 USP43 URM1 PPP1R16B C3orf18 ORAI3 MFSD11 TMBIM4 STK32B FAAP100 ACTR1B
GREM1 SAMD8 AGBL1 TMEM63C ABCD3 AAAS PRSS33 LCN12 PSPN TRIO RASA4 MSH5 PTPN13 CILK1 HS3ST1 PRDM10 MBD4 PHKG1 ZNF777 VPS26B CCDC93 MYO9B QRFP INPP5A CASP7
MED20 HIPK3 TMEM8B GSTK1 PRR23A FOXK1 ASCC1 CCDC171 RADIL PHTF2 DHRS4 EIF2AK2 KYAT1 SPECC1 KCNK13 ANKLE2 IGSF21 CSDC2 LATS2 MINDY2 ADAMTS7 TRMO GATA3 ID2 WDR76
AMMECR1L C2orf69 ZNF428 RBM15 LFNG TKT TDP1 PHACTR2 MBLAC2 RBM8A RCAN3 MSI1 SHMT2 CORO1B FZD1 TSPAN8 UBE2L3 DYNLT1 MEX3D SLC2A8 INCENP NOB1 CARD19 CCDC63 NCK1
SPIN4 LRRC58 BMF ZNF648 RNF207 CNBP TCERG1 ZDHHC24 NOL11 MUC20 CHST14 TXNDC2 SELENOS SMG7 PRCC OTUD6A GRID2IP SOX21 NAGLU PCDHGB7 PSD3 SRA1 IRGQ RNASE12 IER3IP1
PPP4R4 KIF16B RBM22 TDO2 WFDC1 C8A CRYGN GRM1 WHRN GADD45A IRX6 MEN1 MRPL49 ZMAT3 ZDHHC18 DDX46 RPS6KA5 ARID1B CD28 IGFBP5 FUT2 ADRA2C ARHGAP21 SSC5D OTUD4
GXYLT2 TLE3 DNMT1 FYN MRPL53 OXGR1 CCDC88A CHRNG C2CD4C NHSL1 NAA20 HERC3 SNX2 RAD9A FAM181B TAS1R2 PTRH1 BRIP1 ATP13A3 SNX24 LMX1B INHBB DHX33 NAAA RAB34
KIAA0513 KCTD21 GARIN5B SUOX BMS1 CXCR3 PPIC KHDC4 TRIM6 OAF JARID2 DIXDC1 GJD4 SLC25A27 HIPK4 ZPLD1 TPCN1 HEATR5A PIGG MIDEAS USP28 MLLT1 GPATCH2 OAZ3 ARHGEF17
ABHD3 NSMCE4A MDFI GTPBP10 DIRAS2 STYK1 PRKD2 MAST4 CLCN1 MREG CCL11 HSF1 RBM39 PDLIM4 LGALS9B CHST10 PIGC TYMP ZNF146 MAMDC2
